ZBTB10 (zinc finger and BTB domain containing 10)
Homo sapiens, ChEA3 tissue library, skin

Content: genes co-expressed with the factor in samples of this tissue

Co-expressed genes (299):
ZNF704, BCL2, DMXL1, ARHGAP42, EDNRB, ZNF24, SPRED1, GPM6B, PTAR1, SLC2A13, ST3GAL6, CLASP2, CDH19, ZC3H12C, ARHGAP5, PCDH7, LRRK2, ITGA9, RRAGD, STK32A, RAP2A, SGK3, ANK2, AKAP19, PTPRJ,
CHL1, MTURN, AHCYL2, MEF2C, SPAG9, STX7, ABCA5, IGSF11, MXI1, OSBPL8, KLHL24, APPL1, FGD4, UBL3, CADPS2, CASD1, FBXL3, ZNF106, HPS5, HMCN1, CCDC50, ATP8A1, RPL31, SP3, SESN3,
MAP3K1, FOXN2, BCHE, RALGAPA1, DISC1, PANK3, PGAP1, MIB1, TRIM2, RP11-386B1.1, LYST, DCLK1, PAG1, HIPK3, PRKD3, MFAP3L, ROPN1B, ADGRB3, HPGD, DMD, TMEM64, TMEM106B, GPD1L, DCT, BRWD1,
MGAT4A, TAF4B, FEM1B, DENND6A, CFAP97, LHFPL3, BRAF, ALG10B, MAP3K2, SLC6A15, AHR, EPS15, SLC24A5, VPS13C, ZBTB37, MITF, DYRK1A, KANSL1L, ATP7A, SNX13, GALNTL6, CCSER1, PYURF, GNB4, DEPTOR,
HFM1, MYEF2, MCOLN3, GAS7, SPARCL1, SMAD5, CD200R1, EPC2, MARCHF1, CRISPLD1, ABCA8, RXRG, PRKAR1A, TRAPPC8, GLCE, PPM1A, MREG, MED13, KAT2B, ANKRD50, LPAR6, KCNT2, PPP4R2, ACAP2, SLITRK2,
SMAD4, GPBP1, ABCA10, SPTBN1, CNTN1, AP1S2, MYO5A, KCTD10P1, CRTAC1, ZDHHC17, GPR37, VCPIP1, CTD-2146O16.1, RMP64, UBE3A, RAPGEF4, NLGN1, ASAH1, PRKG2, TFAMP2, INTS6L, ATRNL1, PLP1, ARL5A, LIPT1P1,
MON2, PPP1R9A, UBR3, PDLIM1P4, DNAJB14, ZDHHC20, ZBTB33, TRIM9, CELF2, SOS2, BLTP1, LIFR, ZNF460, CTDSPL2, CFH, MBNL3, SLCO1C1, ZKSCAN1, ANKS1A, CENPC, ZNRF2, FBXL4, SELENOP, EIF4B, FRYL,
MYO9A, MPPED2, RNF144A, SORBS1, GPNMB, HELZ, ZNF736, TGFBR1, RP11-145O15.2, RP11-10A7.1, MATR3, PCMTD2, GAB1, GABPA, CUL5, PDE4D, ARFGEF2, ALX1, ZNF644, NIN, TMEM65, MIER3, SLC25A36, RMND5A, CYP39A1,
HOOK3, PEG3, HERC1, GNA13, GAPDHS, SNX10, DDX6, INPP4B, ATXN7L3B, MYLIP, PCDH20, RP11-508N12.3, CREBRF, BACH1, CREBL2, CPQ, AC022819.1, WDFY1, TBC1D4, YTHDF3, BIRC7, RPS6, NRCAM, ZC3H6, SMG1P2,
ZNF322, PURB, CPEB2, SLC40A1, NKAIN3, ZEB2, CTNNB1, PIK3CA, ZNF280D, PHF14, GXYLT1P4, AC069063.2, FAM199X, KIDINS220, GAS2L3, RPS3A, CPVL, SGCD, ROPN1, DPY19L4, ATP11B, PBRM1, COL25A1, OXR1, SEMA3D,
RP11-795J1.2, LONP2, BTBD1, NR3C2, H2AC20, ANGEL2, DDHD2, MKLN1, GLRX5, SETX, ALDH7A1P2, ABCA6, PJA2, RELL1, ETV5, MEGF10, MEGF9, CNOT6L, PLEKHA5, RP11-373N22.4, NRG3, BTBD3, SECISBP2L, SLC19A2, LONRF1,
LSAMP, ELK4, CTSO, GNG2, NAA30, NHLRC2, TMEM168, SOCS6, QKI, ARHGEF12, SLC16A10, OSBPL9, AQP1, ATG2B, NCOA2, TASOR, PLCG2, ATAD2B, FER, SMARCAD1, SMCHD1, LNPEP, PCGF5, ZDHHC21
